Tamias merriami: curated Gene Ontology annotations
Source: UniProt-GOA
Evidence codes: ISS sequence or structural similarity

cytochrome-c oxidase activity (molecular function, GO:0004129)
- MT-CO2 (Cytochrome c oxidase subunit 2): enables, ISS; contributes to, ISS

mitochondrial inner membrane (cellular component, GO:0005743)
- MT-CO2: located in, ISS
- MT-CYB (Cytochrome b): located in, ISS

respiratory chain complex IV (cellular component, GO:0045277)
- MT-CO2: part of, ISS
